Organism: Homo sapiens
Source: Harmonizome dataset CTD Gene-Disease Associations
Set type: disease
Association: gene-disease associations by manual literature curation
Measurement: association by literature curation

Genes (253):
AVP, AGT, ABCB1, CYP3A4, CAT, CASP3, SLC22A2, TNF, FOS, BCL2, CYP2D6, KCNH2, MAPK3, NOS2, BAX, MAPK1, IL1B, IL6, REN, PRL, DRD2, SOD2, BDNF, CCL2, NR3C1,
AKT1, CREB1, GSK3B, SLC22A1, CXCL8, SOD1, IFNG, JUN, TP53, IL2, SLC22A3, CYP1A2, TGFB1, INS, POMC, APP, CASP7, RELA, IL10, GSTP1, HMOX1, NOS3, FAS, NPPA, MAPK8,
HRH1, CYP2C9, NPY, DRD1, VEGFA, ACHE, PARP1, CYP2C19, HTR1A, FN1, ABCB11, FASLG, EDN1, PPARGC1A, TAC1, CASP8, IL4, SLC22A7, LEP, EGR1, IL1A, SLC22A4, NFKB1, ADRB1, CASP9,
ABCC2, ALDH1A1, CDKN1A, ABCC1, BCL2L1, CRH, NOS1, TH, CYP1A1, SERPINE1, MAPK9, F3, ADRA2A, MPO, IGF1, GNAI2, HTR2C, SREBF1, MYC, HTR2A, GFAP, NFKBIA, NPPB, SLC6A4, ICAM1,
CTNNB1, STAT3, TIMP1, OPRM1, EIF4EBP1, NGF, SULT1A1, MAPK14, ABCC3, ADRA1D, S100A9, FGF2, CES2, GPX1, GSTM1, CCL5, STAR, PENK, S100A8, CXCL1, LHB, ADRB2, CYP3A5, PTGS2, GCG,
CCL3, CALCA, JUNB, PLAT, TAGLN, VCAM1, TLR4, EGFR, CHRNB2, MCL1, DUSP1, ATP2A2, PRKCE, CHRNA4, ABCC4, SPP1, SERPINA3, ACTA2, COMT, MTOR, SLC22A5, OPRK1, DDIT3, PPARA, DRD3,
MAOA, NR1I2, CD151, SELE, MMP2, UGT1A1, G6PD, APOE, INSR, GJA1, CYP2E1, CYCS, VIM, CLU, PRLR, OXT, SLC2A3, HMGCS1, MAPT, GNAS, UGT1A6, CTSL, SLC22A6, CYP2C8, CD44,
SST, CCND1, CYP1B1, TUBB, NR0B2, RPS6KB1, FOSL1, G6PC1, ALB, ABCG2, CP, PRKCD, LPL, PDGFB, PPARG, ADRA1A, F2, GABRA1, FOSL2, CASP6, PTK2B, PRKCB, MAOB, GADD45A, EPO,
THBS1, CDKN1B, JAK2, SCD, FABP1, PRKCA, CHRM5, ASNS, SRC, MYH7, CDK2, AOC1, COL1A1, ADRA1B, IL12B, SLC2A4, EDNRB, S100A4, AVPR1A, H2AX, VIP, NUPR1, CDK1, SREBF2, UGT2B17,
MGMT, ATM, OLR1, MYH6, CD14, SLC22A8, ADRA2C, BMP4, LBP, TNFSF10, ADORA1, HSPB1, IGFBP5, FCGR2B, TEX261, MYL9, PTGS1, HERPUD1, MT1A, NTF3, HSPA5, ADRB3, ITGB1, INHA, BBC3,
EPHX2, SCT, RAC1

Set: Drug Overdose
Link: http://ctdbase.org/detail.go?type=disease&acc=MESH:D062787
